DITHIAZANINE IODIDE
Homo sapiens, Harmonizome dataset DGIdb Drug Targets 2026

Link: https://dgidb.org/results?searchType=drug&searchTerms=DITHIAZANINE IODIDE
Set type: drug
Association: protein-drug associations by data aggregation and curation
Measurement: association by data aggregation

Genes (13):
NLRP1, XBP1, CTNNB1, ATM, NPSR1, THRB, HTT, POLB, KDM4E, BAZ2B, MAPT, EHMT2, AR
